Organism: Caenorhabditis elegans
Source: WormBase phenotype annotations

Genes whose perturbation gives this phenotype (68):
- eef-1A.1 (Elongation factor 1-alpha): (RNAi) WBPaper00038381
- trcs-1 (Alpha/beta hydrolase fold-3 domain-containing protein): (RNAi) WBPaper00038381
- ostb-1 (Dolichyl-diphosphooligosaccharide--protein glycosyltransferase 48 kDa subunit): (RNAi) WBPaper00038381
- rpn-6.1 (putative 26S proteasome regulatory subunit rpn-6.1): (RNAi) WBPaper00038381
- rps-10 (Plectin/eS10 N-terminal domain-containing protein): (RNAi) WBPaper00038381
- eif-2beta (Eukaryotic translation initiation factor 2 subunit 2): (RNAi) WBPaper00038381
- pbs-2 (Proteasome subunit beta): (RNAi) WBPaper00038381
- C03H5.10 (ncRNA): (RNAi) WBPaper00038381
- pcf-11 (CID domain-containing protein;Polyadenylation and cleavage factor homolog 11): (RNAi) WBPaper00038381
- ZC434.4 (Ribosomal RNA-processing protein 7 homolog): (RNAi) WBPaper00038381
- rps-23 (Small ribosomal subunit protein uS12): (RNAi) WBPaper00038381
- ran-1 (GTP-binding nuclear protein ran-1): (RNAi) WBPaper00038381
- rps-5 (Small ribosomal subunit protein uS7): (RNAi) WBPaper00038381
- F28C6.11 (ncRNA): (RNAi) WBPaper00038381
- snr-6 (putative small nuclear ribonucleoprotein E): (RNAi) WBPaper00038381
- hsp-1 (Heat shock protein hsp-1): (RNAi) WBPaper00038381
- pas-4 (Proteasome subunit alpha type-7): (RNAi) WBPaper00038381
- tads-1 (Replication termination factor 2): (RNAi) WBPaper00038381
- rpl-15 (Large ribosomal subunit protein eL15): (RNAi) WBPaper00038381
- vps-4 (vesicle-fusing ATPase): (RNAi) WBPaper00038381
- csn-6 (COP9 signalosome complex subunit 6): (RNAi) WBPaper00038381
- ned-8 (Ubiquitin-like protein NEDD8): (RNAi) WBPaper00038381
- eif-3.C (Eukaryotic translation initiation factor 3 subunit C): (RNAi) WBPaper00038381
- K11H12.12 (ncRNA): (RNAi) WBPaper00038381
- inx-8 (Innexin-8): (RNAi) WBPaper00038381
- Y48G8AL.7 (Origin recognition complex subunit 6): (RNAi) WBPaper00038381
- rps-26 (Small ribosomal subunit protein eS26): (RNAi) WBPaper00038381
- ctps-1 (CTP synthase): (RNAi) WBPaper00038381
- H06I04.8 (ncRNA): (RNAi) WBPaper00038381
- fasn-1 (Fatty acid synthase): (RNAi) WBPaper00038381
- rbx-1 (RING-box protein 1): (RNAi) WBPaper00038381
- rps-15 (Small ribosomal subunit protein uS19): (RNAi) WBPaper00038381
- chs-1 (Chitin synthase chs-1): (RNAi) WBPaper00038381
- rpl-26 (Large ribosomal subunit protein uL24): (RNAi) WBPaper00038381
- rpl-12 (Large ribosomal subunit protein uL11): (RNAi) WBPaper00038381
- snr-5 (putative small nuclear ribonucleoprotein F): (RNAi) WBPaper00038381
- erfa-1 (Eukaryotic peptide chain release factor subunit 1): (RNAi) WBPaper00038381
- rpl-31 (Large ribosomal subunit protein eL31): (RNAi) WBPaper00038381
- ubq-2 (Ubiquitin): (RNAi) WBPaper00038381
- mup-4 (Transmembrane matrix receptor MUP-4): (RNAi) WBPaper00038381
- cyb-3 (G2/mitotic-specific cyclin-B3): (RNAi) WBPaper00038381
- lsm-5 (U6 snRNA-associated Sm-like protein LSm5): (RNAi) WBPaper00038381
- rps-27A (Ubiquitin-like protein 1): (RNAi) WBPaper00038381
- K11H12.13 (ncRNA): (RNAi) WBPaper00038381
- mog-5 (putative pre-mRNA-splicing factor ATP-dependent RNA helicase mog-5): (RNAi) WBPaper00038381
- rps-8 (Small ribosomal subunit protein eS8): (RNAi) WBPaper00038381
- snr-7 (putative small nuclear ribonucleoprotein G): (RNAi) WBPaper00038381
- rps-20 (Small ribosomal subunit protein uS10): (RNAi) WBPaper00038381
- lpin-1 (LNS2/PITP domain-containing protein): (RNAi) WBPaper00038381
- F28D1.13 (ncRNA): (RNAi) WBPaper00038381
- rpl-39 (Large ribosomal subunit protein eL39): (RNAi) WBPaper00038381
- inx-9 (Innexin): (RNAi) WBPaper00038381
- eif-3.I (Eukaryotic translation initiation factor 3 subunit I;Serine-threonine kinase receptor-associated protein): (RNAi) WBPaper00038381
- rps-9 (Small ribosomal subunit protein uS4): (RNAi) WBPaper00038381
- gld-1 (Female germline-specific tumor suppressor gld-1): (RNAi) WBPaper00038381
- inx-14 (Innexin-14): (RNAi) WBPaper00038381
- cdc-25.1 (M-phase inducer phosphatase cdc-25.1): (RNAi) WBPaper00038381
- pas-5 (Proteasome subunit alpha type-5): (RNAi) WBPaper00038381
- trcs-2 (TRansport of membrane to Cell Surface): (RNAi) WBPaper00038381
- ran-2 (Ran GTPase-activating protein 2): (RNAi) WBPaper00038381
- rps-3A (Small ribosomal subunit protein eS1): (RNAi) WBPaper00038381
- rps-7 (Small ribosomal subunit protein eS7): (RNAi) WBPaper00038381
- rps-19 (Small ribosomal subunit protein eS19): (RNAi) WBPaper00038381
- rpl-17 (Large ribosomal subunit protein uL22): (RNAi) WBPaper00038381
- H06I04.9 (ncRNA): (RNAi) WBPaper00038381
- vha-11 (V-type proton ATPase subunit C): (RNAi) WBPaper00038381
- rpl-10a (Large ribosomal subunit protein uL1): (RNAi) WBPaper00038381
- rpl-13 (Large ribosomal subunit protein eL13): (RNAi) WBPaper00038381

Phenotype: germ cell compartment expansion absent
The compartments of the germline do not increase in size.
Identifier: WBPhenotype:0001981
Parent terms: is a germ cell compartment expansion variant
